Gonadotropin-releasing hormone deficiency
Homo sapiens, Human Phenotype Ontology gene annotations

Gonadotropin-releasing hormone (GnRH) deficiency (IGD) is characterized by inappropriately low serum concentrations of the gonadotropins LH (luteinizing hormone) and FSH (follicle-stimulating hormone) in the presence of low circulating concentrations of sex steroids (primarily testosterone or estradiol). GnRH is not typically assayed directly because it is released in pulses from the hypothalamus, and its concentration can fluctuate rapidly and in a complex pattern that makes single blood measurements less informative than the pituitary's response.

Identifier: HP:0003164
Synonyms: Hypothalamic GNRH deficiency; Hypothalamic gonadotropin-releasing hormone deficiency
Parent terms: is a Abnormal hypothalamus physiology; is a Abnormal gonadotropin-releasing hormone concentration

Genes with this phenotype in their diseases (22):
- HESX1 (HESX homeobox 1): Kallmann syndrome (ORPHA:478, very frequent)
- FGF8 (fibroblast growth factor 8): Kallmann syndrome (ORPHA:478, very frequent)
- EMX2 (empty spiracles homeobox 2): Kallmann syndrome (ORPHA:478, very frequent)
- NDNF (neuron derived neurotrophic factor): hypogonadotropic hypogonadism 25 with anosmia (OMIM:618841, 4/4); Kallmann syndrome (ORPHA:478, very frequent)
- DUSP6 (dual specificity phosphatase 6): Kallmann syndrome (ORPHA:478, very frequent)
- FGFR1 (fibroblast growth factor receptor 1): Kallmann syndrome (ORPHA:478, very frequent)
- FLRT3 (fibronectin leucine rich transmembrane protein 3): Kallmann syndrome (ORPHA:478, very frequent)
- HS6ST1 (heparan sulfate 6-O-sulfotransferase 1): Kallmann syndrome (ORPHA:478, very frequent)
- DCC (DCC netrin 1 receptor): Kallmann syndrome (ORPHA:478, very frequent)
- CHD7 (chromodomain helicase DNA binding protein 7): Kallmann syndrome (ORPHA:478, very frequent)
- SEMA3A (semaphorin 3A): Kallmann syndrome (ORPHA:478, very frequent)
- IL17RD (interleukin 17 receptor D): Kallmann syndrome (ORPHA:478, very frequent)
- FGF17 (fibroblast growth factor 17): Kallmann syndrome (ORPHA:478, very frequent)
- FEZF1 (FEZ family zinc finger 1): Kallmann syndrome (ORPHA:478, very frequent)
- SOX10 (SRY-box transcription factor 10): Kallmann syndrome (ORPHA:478, very frequent)
- SPRY4 (sprouty RTK signaling antagonist 4): Kallmann syndrome (ORPHA:478, very frequent)
- PROKR2 (prokineticin receptor 2): Kallmann syndrome (ORPHA:478, very frequent)
- ANOS1 (anosmin 1): hypogonadotropic hypogonadism 1 with or without anosmia (OMIM:308700); Kallmann syndrome (ORPHA:478, very frequent)
- CCDC141 (coiled-coil domain containing 141): Kallmann syndrome (ORPHA:478, very frequent)
- PROK2 (prokineticin 2): Kallmann syndrome (ORPHA:478, very frequent)
- TACR3 (tachykinin receptor 3): Kallmann syndrome (ORPHA:478, very frequent)
- WDR11 (WD repeat domain 11): Kallmann syndrome (ORPHA:478, very frequent)
